Gene list: MP_ABNORMAL_CARDIAC_MUSCLE_TRIGLYCERIDE_LEVEL
Species: Mus musculus
Database: MSigDB 2026.2.Mm, Mammalian Phenotype Ontology
Description: any anomaly in the concentration of naturally occurring esters of three fatty acids and glycerol in heart muscle
Exact source: MP:0031416

Members (6):
- Adgrg6 (adhesion G protein-coupled receptor G6)
- Cd36 (CD36 molecule)
- Lipe (lipase E, hormone sensitive type)
- Plin4 (perilipin 4)
- Plin5 (perilipin 5)
- Pnpla2 (patatin-like phospholipase domain containing 2)
